Phenotype: thick eyelids
Species: Mus musculus
Database: Mouse Genome Informatics, Mammalian Phenotype annotations of single-gene genotypes
Description: increased width of the eyelid
Identifier: MP:0006162
Synonyms: thick eye lids
Parent terms: is a abnormal eyelid morphology

Genes whose perturbation gives this phenotype (5):
- ap (alopecia periodica): ap/ap
- Nrtn (neurturin): Nrtn<tm1Jmi>/Nrtn<tm1Jmi> PMID:10069332
- Gnptab (N-acetylglucosamine-1-phosphate transferase, alpha and beta subunits): Gnptab<nym>/Gnptab<nym> PMID:25107912
- Hr (Hr, lysine demethylase and nuclear receptor corepressor): Hr<rh>/Hr<rh> PMID:2458328
- Sharpin (SHANK-associated RH domain interacting protein): Sharpin<cpdm>/Sharpin<cpdm> PMID:8774148
